Set: hydrocephaly
Species: Mus musculus (genes given as human orthologs)
Database: Harmonizome dataset IMPC Knockout Mouse Phenotypes
Set type: phenotype
Association: gene-phenotype associations from phenotyping studies of knockout mice
Measurement: association by various assays depending on phenotype

Genes (44):
SPRED1, TMEM63C, RABGAP1, FBXL3, KCNG4, MBD1, SOX21, POLRMT, TP53INP2, TNKS, BHLHA9, ADGB, CFAP57, ZDHHC3, ARHGEF15, DLG5, SPAST, WNT10B, FBXW12, TMED10, KIF6, NCOA1, MPV17L2, CNPY4, EGFL8,
GDF6, SYT9, NAA10, CABP4, IVL, PSEN2, TRABD2B, LRRCC1, SLC25A18, NAMPT, GNL1, ARL5C, PDCD6IP, IL20RB, SCUBE1, FGF19, CHSY1, TRIP6, PHIP
